# absent corpus callosum

Organism: Mus musculus (genes given as human orthologs)
Source: Harmonizome dataset MPO Gene-Phenotype Associations
Set type: phenotype
Association: gene-phenotype associations from phenotyping studies of knockout mice
Measurement: association by various assays depending on phenotype

Absence of the corpus callosum as a result of the failure of the corpus callosum to develop, which can be the result of a failure in any one of the multiple steps of callosal development including cellular proliferation and migration, axonal growth or glial patterning at the midline. (Human Phenotype Ontology, HP_0001274)

Genes (32):
- AKT3 (AKT serine/threonine kinase 3)
- APP (amyloid beta precursor protein)
- ARHGAP35 (Rho GTPase activating protein 35)
- ATR (ATR checkpoint kinase)
- BHLHE22 (basic helix-loop-helix family member e22)
- CABLES1 (Cdk5 and Abl enzyme substrate 1)
- CASP9 (caspase 9)
- CHD7 (chromodomain helicase DNA binding protein 7)
- DCC (DCC netrin 1 receptor)
- DCLK1 (doublecortin like kinase 1)
- DRAXIN (dorsal inhibitory axon guidance protein)
- EFNB1 (ephrin B1)
- EMX1 (empty spiracles homeobox 1)
- ENAH (ENAH actin regulator)
- FEZF2 (FEZ family zinc finger 2)
- FOXC1 (forkhead box C1)
- GLI3 (GLI family zinc finger 3)
- HESX1 (HESX homeobox 1)
- LRP2 (LDL receptor related protein 2)
- MAP1B (microtubule associated protein 1B)
- MARCKSL1 (MARCKS like 1)
- NFIA (nuclear factor I A)
- NFIB (nuclear factor I B)
- NIPBL (NIPBL cohesin loading factor)
- NTN1 (netrin 1)
- PRDM8 (PR/SET domain 8)
- RPGRIP1L (RPGRIP1 like)
- TUBB2B (tubulin beta 2B class IIb)
- TUBB3 (tubulin beta 3 class III)
- VAX1 (ventral anterior homeobox 1)
- WDR47 (WD repeat domain 47)
- ZNF423 (zinc finger protein 423)

Link: http://www.informatics.jax.org/searches/Phat.cgi?id=MP:0002196
